Gene list: heme biosynthetic process (GO:0006783)
Species: Caenorhabditis elegans
Database: WormEnrichr library GO Biological Process AutoRIF
Set type: genes linked to the term through PubMed papers that mention both

Genes (14):
- sir-2.1 (NAD-dependent protein deacetylase sir-2.1)
- skn-1 (BZIP domain-containing protein;Protein skinhead-1)
- cyc-2.2 (putative cytochrome c 2.2)
- gcy-36 (Soluble guanylate cyclase gcy-36)
- dbl-1 (Protein dbl-1)
- gcy-35 (Guanylate cyclase domain-containing protein;Soluble guanylate cyclase gcy-35)
- daf-16 (Forkhead box protein O)
- atad-3 (ATPase family AAA domain-containing protein 3)
- oxi-1 (Ubiquitin-protein ligase E3B)
- glb-5 (Globin domain-containing protein)
- cyc-2.1 (Cytochrome c 2.1)
- glb-13 (Globin-related protein glb-13)
- cyc-1 (Cytochrome c domain-containing protein)
- glb-33 (G-protein coupled receptors family 1 profile domain-containing protein)
